Organism: Homo sapiens
Source: Human Protein Atlas

Genes (511):
REN, USP34, CELA3A, TPSD1, RHBDD1, LNPEP, USP17L28, HMCES, NPEPPS, ADAM15, USP17L20, USP44, LONP2, AGTPBP1, PRSS3, DESI1, TYSND1, MMP26, PARK7, CPN1, MATCAP1, ADAMTS13, TMPRSS11D, VASH1, USP6,
DPP9, MMP15, PGA5, SENP7, PAPPA, USP17L11, MMP10, USP33, USPL1, PRSS50, CAPN10, MINDY3, TMPRSS4, PRSS2, ATG4A, TPP1, FAP, HPN, USP17L2, UFSP2, LMLN, ADAMDEC1, TPSB2, ERAP2, PRSS36,
USP16, USP2, CPA1, KLK6, IDE, LGMN, USP11, SENP2, PSEN1, THOP1, RHBDL1, CTSG, BRCC3, CPQ, CASP3, KY, MMP14, MMP13, USP29, F9, COPS5, CASP14, HABP2, USP17L1, TRABD2B,
ASPRV1, HTRA1, AGBL4, HINT1, ERAP1, OMA1, SENP8, HTRA3, HTRA2, CTSZ, PRSS27, CAPN1, ADAM17, RCE1, MMP8, RNPEP, UCHL1, MMP21, UCHL5, CTRC, PMPCB, ZMPSTE24, SEC11A, USP17L24, PRSS16,
MMP12, AGBL1, USP37, VASH2, CAPN8, MMP2, ESPL1, MMP17, CTSC, KLKB1, MMP23B, ADAMTS6, KLK10, PREPL, CASP10, USP48, USP17L30, C2, PM20D1, USP17L17, SPG7, CTSO, GZMK, PRSS1, ATG4C,
TMPRSS13, PHEX, USP38, HGFAC, FOLH1, ADAMTS15, DPP7, MMP27, CTSL, CLCA4, KLK12, NRDC, MMP24, PGA4, ASRGL1, USP17L12, ECE1, NUP98, KLK15, ADAM8, GZMA, USP49, USP21, KLK1, OTUD3,
USP51, LACTB, MMP9, STAMBPL1, CTSH, METAP1D, CPXM1, CELA2B, USP36, AGBL5, USP17L22, USP31, ADAM28, ADAM9, USP17L25, USP45, SENP1, LTF, YOD1, PSMB10, SENP3, EIF3F, MMP1, RHBDL3, TLL2,
PGA3, BAP1, TMPRSS3, METAP1, CTSB, BLMH, CAPN2, ST14, ADAMTS10, PSMB9, PRSS48, DESI2, CNDP1, USP17L26, RHBDL2, CYLD, ELANE, AMZ2, CASP2, CAPN11, CPZ, USP17L29, TMPRSS11B, AGA, MYSM1,
CLPP, ECE2, CPA3, MBTPS1, CPA6, TRABD2A, USP9X, PCSK4, ECEL1, CLCA2, USP14, CAPN12, ATP23, USP8, PSMB8, CAPN3, CORIN, ADAM10, PRSS58, MMEL1, USP17L5, CELA1, USP17L18, TMPRSS2, MMP25,
CMA1, PCSK9, MYRF, GZMM, PSMB5, DPP3, MMP28, MBTPS2, KLK14, C1S, SENP6, USP4, CASP7, TLL1, XPNPEP3, MMP20, TMPRSS5, LVRN, CTRB1, AGBL3, CTRB2, PSMB6, USP17L13, CAPN5, CTSD,
GZMB, CAPN14, SPPL2A, PRSS21, ADAMTS9, OTUD6B, CAPN9, MMP7, CFI, CTSE, PLG, TPP2, CPB2, KDM8, CELA3B, LPA, MEP1A, OTUB1, USP15, ADAMTS14, BACE1, CPA4, USP7, CAPN13, USP25,
PEPD, DHH, HTRA4, CPVL, ACR, USP30, USP42, MALT1, PRSS38, TMPRSS11F, SPRTN, PROC, F12, GGT5, VCPIP1, DPEP2, CPE, PSEN2, AGBL2, TPSG1, USP17L10, USP46, UFSP1, ALG13, PCSK2,
KLK13, OTUD1, KLK2, F2, ADAMTS4, PREP, DPP4, ATXN3, PARL, CLCA1, PGC, METAP2, NAALADL1, PGPEP1, AMZ1, USP20, PRSS55, DCD, F11, FAM111A, ADAM33, CAPN7, KLK3, ADAMTS20, MATCAP2,
ADAMTS12, SENP5, SEC11C, PSMB7, UCHL3, GGT1, CNDP2, ANPEP, CIROP, CFB, USP17L27, CFD, USP24, CTSS, YME1L1, RELN, OTUD5, ACE2, ADAM30, MMP16, ADAM21, ADAMTS3, ADAMTS5, DNPEP, CPA5,
ACE, KLK4, MPND, OTULIN, TASP1, MMP19, TMPRSS6, USP35, ACTMAP, MMP3, ASTL, TMPRSS12, IMMP1L, TMPRSS11A, ADAMTS8, SCPEP1, ADAMTS1, USP19, PM20D2, JMJD7, F7, NAPSA, PRSS56, MASP1, USP10,
TMPRSS15, CASP5, CTSA, USP22, USP12, PRSS57, ADAM20, STAMBP, OTUD7A, CTSV, JOSD2, USP3, CARD8, CASP4, USP17L15, TMPRSS7, SPPL2C, PSMB11, MMP11, CAPN15, KLK5, ATG4D, USP32, MME, MINDY2,
F10, CPM, ATG4B, MIPEP, USP5, PRSS12, NAALAD2, CASP6, CPD, ADAMTS2, FURIN, SHH, KLK8, CTRL, GZMH, OTUB2, SPPL2B, TMPRSS9, MINDY1, CPA2, USP17L21, IHH, HM13, PRSS33, LONP1,
PRSS23, ADAMTS7, PLAU, USP47, PITRM1, DPP8, CPB1, PRSS8, TNFAIP3, JOSD1, CTSK, ADAM12, CASP1, CTSW, USP9Y, USP28, ADAMTS17, CPO, ERMP1, NLN, XPNPEP2, PCSK7, KLK7, CASP9, BMP1,
C1RL, USP17L3, PGPEP1L, USP43, USP26, MINDY4, IMMP2L, SPPL3, ATXN3L, USP54, USP27X, USP17L19, OTUD7B, ADAMTS18, LAP3, TRHDE, NPEPL1, USP13, XPNPEP1, FAM111B, LTA4H, OVCH1, USP1, DDI2, AFG3L2,
KEL, PSMD14, ADAM19, PRSS53, PLAT, DDI1, PAPPA2, ENPEP, KLK9, AOPEP, OTUD6A, CTSF, PCSK6, USP18, EEF1AKMT4-ECE2, PRTN3, OTUD4, BACE2, ZRANB1, MEP1B, TPSAB1, DPEP1, TMPRSS11E, MASP2, USP40,
TGM2, PCSK5, PRSS22, ADAMTS16, CASP8, KLK11, NLRP1, PRCP, PCSK1, RNPEPL1, CELA2A

Gene class: Protease
